Organism: Caenorhabditis elegans
Source: WormEnrichr library Phenotypes WormBase 2018
Set type: genes associated with a phenotype

Genes (9):
egl-4, F02E8.9, hsd-1, ins-35, ncr-1, oga-1, sdf-9, shk-1, unc-60

Gene list: pheromone induced dauer formation enhanced WBPhenotype:0000130
